WAY-297926
Homo sapiens, Probes & Drugs

Targets (5):
- HTT (huntingtin): biochemical pActivity 4.45
- IMPA1 (inositol monophosphatase 1): biochemical pActivity 4.7
- MAPT (microtubule associated protein tau): biochemical pActivity 4.85
- PTPN11 (protein tyrosine phosphatase non-receptor type 11): biochemical pActivity 4.9
- RORC (RAR related orphan receptor C): biochemical pActivity 4.45
